# sqstm1

Organism: Homo sapiens
Source: Harmonizome dataset GeneRIF Biological Term Annotations
Set type: biological term
Association: gene-biological term associations from literature-supported statements describing functions of genes
Measurement: association by literature curation

sequestosome 1. This gene encodes a multifunctional protein that binds ubiquitin and regulates activation of the nuclear factor kappa-B (NF-kB) signaling pathway. The protein functions as a scaffolding/adaptor protein in concert with TNF receptor-associated factor 6 to mediate activation of NF-kB in response to upstream signals. Alternatively spliced transcript variants encoding either the same or different isoforms have been identified for this gene. Mutations in this gene result in sporadic and familial Paget disease of bone. [provided by RefSeq, Mar 2009] (NCBI Entrez Gene Database, 8878)

Genes (12):
- HDAC6 (histone deacetylase 6)
- VCP (valosin containing protein)
- TNFRSF11B (TNF receptor superfamily member 11b)
- EIF4EBP1 (eukaryotic translation initiation factor 4E binding protein 1)
- KEAP1 (kelch like ECH associated protein 1)
- TARDBP (TAR DNA binding protein)
- SLC1A4 (solute carrier family 1 member 4)
- MYD88 (MYD88 innate immune signal transduction adaptor)
- YY1 (YY1 transcription factor)
- MIR372 (microRNA 372)
- SQSTM1 (sequestosome 1)
- NFE2L2 (NFE2 like bZIP transcription factor 2)
